GO term: cardiac muscle contraction
Species: Drosophila melanogaster
Database: Gene Ontology annotations
Description: Muscle contraction of cardiac muscle tissue.
Identifier: GO:0060048
Synonyms: heart muscle contraction
Parent terms: is a striated muscle contraction; part of heart contraction
Aspect: biological process
Evidence codes: IMP mutant phenotype

Genes annotated directly (1):
- KCNQ (KCNQ potassium channel): involved in, IMP PMID:17360457
